FBXO family protein binding
Homo sapiens, Gene Ontology annotations

Binding to a member of the FBXO protein family. Members of this family have an F-box protein motif of approximately 50 amino acids that functions as a site of protein-protein interaction.

Identifier: GO:0098770
Parent terms: is a protein binding
Aspect: molecular function
Evidence codes: IPI physical interaction

Genes annotated directly (2):
- BIRC2 (baculoviral IAP repeat containing 2): enables, IPI with FBXO7 (occurs in nucleus; occurs in cytoplasm) PMID:16510124
- CDK6 (cyclin dependent kinase 6): enables, IPI with FBXO7 PMID:18495667
